Organism: Homo sapiens
Source: MSigDB 2026.2.Hs, GO molecular function

Members (32):
- BYSL (bystin like)
- DDX21 (DExD-box helicase 21)
- DHX37 (DEAH-box helicase 37)
- DKC1 (dyskerin pseudouridine synthase 1)
- GAR1 (GAR1 ribonucleoprotein)
- HEATR1 (HEAT repeat containing 1)
- IMP3 (IMP U3 small nucleolar ribonucleoprotein 3)
- IMP4 (IMP U3 small nucleolar ribonucleoprotein 4)
- ISG20 (interferon stimulated exonuclease gene 20)
- NHP2 (NHP2 ribonucleoprotein)
- NOP10 (NOP10 ribonucleoprotein)
- NOP14 (NOP14 nucleolar protein)
- NOP56 (NOP56 ribonucleoprotein)
- NOP58 (NOP58 ribonucleoprotein)
- NUDT1 (nudix hydrolase 1)
- NUDT16 (nudix hydrolase 16)
- NUDT16L1 (nudix hydrolase 16 like 1)
- NUDT4 (nudix hydrolase 4)
- NUDT5 (nudix hydrolase 5)
- NUDT7 (nudix hydrolase 7)
- NUFIP1 (nuclear FMR1 interacting protein 1)
- PDCD11 (programmed cell death 11)
- PRKDC (protein kinase, DNA-activated, catalytic subunit)
- RRP9 (ribosomal RNA processing 9, U3 small nucleolar RNA binding protein)
- SDE2 (spliceosome associated SDE2)
- SF3A3 (splicing factor 3a subunit 3)
- SNU13 (small nuclear ribonucleoprotein 13)
- TBL3 (transducin beta like 3)
- UTP25 (UTP25 small subunit processome component)
- UTP6 (UTP6 small subunit processome component)
- WDR3 (WD repeat domain 3)
- XRCC5 (X-ray repair cross complementing 5)

Gene set: GOMF_SNORNA_BINDING
snoRNA binding
Exact source: GO:0030515
